Organism: Homo sapiens
Source: Harmonizome dataset HuGE Navigator Gene-Phenotype Associations
Set type: phenotype
Association: gene-phenotype associations by automated GWAS curation
Measurement: genetic association by text-mining

Genes (8):
BAP1, BRCA2, CDKN2A, IL10, KIT, MC1R, PDGFRA, RB1

Gene set: Eye Neoplasms
